Organism: Mus musculus
Source: MSigDB 2026.2.Mm, Mammalian Phenotype Ontology

Members (11):
- Psen1 (presenilin 1)
- Gt(ROSA)26Sor (gene trap ROSA 26, Philippe Soriano)
- Zbtb18 (zinc finger and BTB domain containing 18)
- Cdkn1a (cyclin dependent kinase inhibitor 1A)
- Lrrk2 (leucine-rich repeat kinase 2)
- Trp53bp2 (transformation related protein 53 binding protein 2)
- Llgl1 (LLGL1 scribble cell polarity complex component)
- Gdf11 (growth differentiation factor 11)
- Rbl1 (RB transcriptional corepressor like 1)
- Katna1 (katanin p60 (ATPase-containing) subunit A1)
- Brinp1 (bone morphogenic protein/retinoic acid inducible neural specific 1)

Gene set: MP_INCREASED_NEURONAL_PRECURSOR_CELL_NUMBER
increased number of the neuroblast embryonic cells that develop into nerve cells or neurons
Exact source: MP:0004980
